Synaptic term: anterograde dendritic transport of neurotransmitter receptor complex
Species: Homo sapiens
Database: SynGO expert annotations, shown on human orthologs
Identifier: GO:0098971
Parent terms: under anterograde dendritic transport

Genes annotated directly (6):
- KIF17 (kinesin family member 17): (Intact tissue, Cultured neurons, Genetic transformation, Confocal, Whole-cell patch clamp) PMID 22514311
- KIF3A (kinesin family member 3A): (Cultured neurons, Antibody, Genetic transformation, IP + WB/MSMS, Confocal) PMID 31746486
- KIF3B (kinesin family member 3B): (Cultured neurons, Antibody, Genetic transformation, IP + WB/MSMS, Confocal) PMID 31746486
- KIF5A (kinesin family member 5A): (Cultured neurons, Over-expression, Confocal) PMID 11986669
- KIFAP3 (kinesin associated protein 3): (Cultured neurons, Antibody, Genetic transformation, IP + WB/MSMS, Confocal) PMID 31746486
- SEPTIN9 (septin 9): (Cultured neurons, Non-neuronal tissue, Antibody, Over-expression, Confocal, IP + WB/MSMS) PMID 26823018
